Gene set: Prerenal Uremia Syndrome
Species: Homo sapiens
Database: Harmonizome dataset DisGeNET Gene-Disease Associations
Link: https://www.disgenet.org/browser/0/1/0/C0554309
Set type: disease
Association: gene-disease associations curated from genetic association studies
Measurement: genetic association by data aggregation from genome-wide association and other genetic association studies

Genes (8):
ACE, APOL1, AVPR2, BTBD8, LCN2, NAGLU, NBAS, SCN7A
